Organism: Homo sapiens
Source: Enrichr library Jensen TISSUES (part 1 of 5)
Set type: genes or proteins expressed in a tissue or cell type
Resource: http://tissues.jensenlab.org/

Genes (12623):
61E3, A-575C2, A1CF, A2A3Q1, A2BGT6, A2M, A4D104, A4D1Z2, A4D251, A6NFM0, A8MUH5, A8MZ04, AACS, AADACL4, AAGAB, AAK1, AAMDC, AAMP, AAR2, AARD, AARS1, AARS2, AASDH, AASDHPPT, AASS,
AATF, ABAT, ABCA1, ABCA10, ABCA12, ABCA2, ABCA3, ABCA5, ABCA7, ABCA9, ABCB10, ABCB11, ABCB4, ABCB5, ABCB7, ABCB8, ABCB9, ABCC10, ABCC11, ABCC12, ABCC2, ABCC3, ABCC8, ABCC9, ABCD2,
ABCD3, ABCD4, ABCE1, ABCF2, ABCF3, ABCG1, ABCG2, ABCG4, ABCG5, ABCG8, ABHD1, ABHD10, ABHD11, ABHD12B, ABHD13, ABHD14B, ABHD16B, ABHD18, ABHD2, ABHD3, ABHD5, ABHD6, ABI1, ABITRAM, ABL1,
ABL2, ABLIM1, ABLIM3, ABR, ABRA, ABRACL, ABRAXAS1, ABRAXAS2, ABTB1, ABTB2, AC002321, AC092811, AC145205, ACAA1, ACAA2, ACACA, ACACB, ACAD8, ACAD9, ACADL, ACADM, ACADS, ACADSB, ACADVL, ACAN,
ACAP1, ACAP2, ACAP3, ACAT1, ACAT2, ACBD3, ACBD4, ACBD5, ACBD6, ACCS, ACCSL, ACD, ACE, ACER1, ACER2, ACHE, ACIN1, ACKR1, ACKR2, ACKR3, ACLY, ACO1, ACOD1, ACOT1, ACOT11,
ACOT12, ACOT13, ACOT2, ACOT4, ACOT6, ACOT7, ACOT9, ACOX1, ACOX2, ACOX3, ACOXL, ACP1, ACP5, ACP6, ACP7, ACR, ACRBP, ACSBG1, ACSBG2, ACSF2, ACSF3, ACSL1, ACSL3, ACSL4, ACSL5,
ACSL6, ACSM3, ACSM4, ACSM5, ACSM6, ACSS1, ACSS3, ACTA1, ACTA2, ACTB, ACTBL2, ACTC1, ACTG1, ACTG2, ACTL6A, ACTL6B, ACTL7A, ACTL7B, ACTL8, ACTL9, ACTMAP, ACTN1, ACTN2, ACTN4, ACTR1A,
ACTR2, ACTR3, ACTR3B, ACTR5, ACTR6, ACTRT2, ACTRT3, ACVR1, ACVR1B, ACVR1C, ACVR2A, ACVR2B, ACY1, ACY3, ACYP1, ACYP2, ADA, ADA2, ADAD1, ADAD2, ADAM10, ADAM12, ADAM15, ADAM17, ADAM20,
ADAM22, ADAM23, ADAM29, ADAM30, ADAM32, ADAM7, ADAM8, ADAM9, ADAMDEC1, ADAMTS10, ADAMTS12, ADAMTS13, ADAMTS14, ADAMTS15, ADAMTS18, ADAMTS19, ADAMTS2, ADAMTS20, ADAMTS3, ADAMTS4, ADAMTS5, ADAMTS6, ADAMTS7, ADAMTS9, ADAMTSL2,
ADAMTSL3, ADAMTSL4, ADAMTSL5, ADAR, ADARB1, ADARB2, ADAT1, ADAT2, ADAT3, ADCK1, ADCK2, ADCK5, ADCY1, ADCY10, ADCY2, ADCY3, ADCY4, ADCY6, ADCY7, ADCY8, ADCY9, ADCYAP1R1, ADD1, ADD2, ADD3,
ADGB, ADGRA3, ADGRB1, ADGRB3, ADGRD1, ADGRE1, ADGRE3, ADGRE5, ADGRF1, ADGRF2P, ADGRF3, ADGRF4, ADGRG1, ADGRG3, ADGRG4, ADGRG5, ADGRG7, ADGRL3, ADH1A, ADH5, ADH7, ADHFE1, ADI1, ADIG, ADIPOR2,
ADK, ADM, ADM2, ADNP, ADO, ADPGK, ADPRH, ADPRM, ADPRS, ADRA1A, ADRA1D, ADRA2C, ADRB2, ADRM1, ADSL, ADSS2, ADTRP, AFAP1, AFAP1L1, AFDN, AFF2, AFF3, AFF4, AFG1L, AFG2A,
AFG2B, AFG3L2, AFM, AFMID, AFP, AFTPH, AGA, AGAP2, AGAP3, AGAP4, AGAP5, AGAP6, AGAP7P, AGBL1, AGBL3, AGBL4, AGBL5, AGFG1, AGFG2, AGGF1, AGK, AGL, AGMAT, AGMO, AGO2,
AGO4, AGPAT2, AGPAT4, AGPAT5, AGPS, AGR2, AGR3, AGRN, AGRP, AGT, AGTPBP1, AGTR2, AGTRAP, AGXT, AGXT2, AHCTF1, AHCY, AHCYL1, AHDC1, AHI1, AHNAK, AHNAK2, AHR, AHSA1, AHSA2P,
AIDA, AIF1L, AIFM1, AIFM3, AIG1, AIM2, AIMP1, AIMP2, AIP, AIRE, AIRIM, AJAP1, AJM1, AJUBA, AK096379, AK1, AK2, AK5, AK7, AK8, AK9, AKAIN1, AKAP1, AKAP12, AKAP13,
AKAP14, AKAP17A, AKAP19, AKAP4, AKAP6, AKAP7, AKAP8, AKAP8L, AKAP9, AKIRIN1, AKNAD1, AKR1A1, AKR1B1, AKR1C1, AKR1C2, AKR1C3, AKR1C4, AKR1D1, AKR1E2, AKR7A2, AKT1, AKT1S1, AKT2, AKT3, AKTIP,
AL354898, AL583828, AL592170, AL603926, ALAD, ALAS1, ALB, ALCAM, ALDH16A1, ALDH18A1, ALDH1A1, ALDH1A2, ALDH1A3, ALDH1B1, ALDH1L1, ALDH1L2, ALDH2, ALDH3A1, ALDH3A2, ALDH4A1, ALDH5A1, ALDH6A1, ALDH7A1, ALDH8A1, ALDOA,
ALDOC, ALG1, ALG10, ALG10B, ALG12, ALG13, ALG2, ALG3, ALG5, ALG8, ALG9, ALK, ALKAL1, ALKBH1, ALKBH2, ALKBH3, ALKBH4, ALKBH5, ALKBH7, ALKBH8, ALLC, ALOX12, ALOX15, ALOX5, ALOXE3,
ALPK1, ALPK2, ALPK3, ALPL, ALS2, ALS2CL, ALX1, ALYREF, AMACR, AMBP, AMBRA1, AMD1, AMDHD1, AMDHD2, AMER3, AMFR, AMH, AMIGO1, AMIGO2, AMMECR1, AMN, AMOTL2, AMPD1, AMPD3, AMPH,
AMT, AMTN, AMY1A, AMZ1, AMZ2, ANAPC1, ANAPC10, ANAPC11, ANAPC13, ANAPC15, ANAPC16, ANAPC2, ANAPC4, ANAPC5, ANAPC7, ANGPT1, ANGPT2, ANGPT4, ANGPTL1, ANGPTL2, ANGPTL3, ANGPTL4, ANGPTL5, ANGPTL6, ANK1,
ANK3, ANKAR, ANKFN1, ANKFY1, ANKIB1, ANKK1, ANKMY1, ANKMY2, ANKRD10, ANKRD11, ANKRD12, ANKRD13A, ANKRD13B, ANKRD13C-DT, ANKRD13D, ANKRD16, ANKRD17, ANKRD18A, ANKRD18B, ANKRD2, ANKRD20A2P, ANKRD20A4P, ANKRD23, ANKRD24, ANKRD26,
ANKRD27, ANKRD28, ANKRD29, ANKRD30A, ANKRD30B, ANKRD31, ANKRD33, ANKRD33B, ANKRD34A, ANKRD34B, ANKRD34C, ANKRD35, ANKRD37, ANKRD39, ANKRD40, ANKRD42, ANKRD45, ANKRD46, ANKRD49, ANKRD50, ANKRD52, ANKRD55, ANKRD6, ANKRD61, ANKRD7,
ANKS1A, ANKS1B, ANKS3, ANKUB1, ANKZF1, ANLN, ANO2, ANO3, ANO5, ANO7, ANO8, ANO9, ANP32A, ANP32E, ANPEP, ANTKMT, ANXA1, ANXA10, ANXA11, ANXA13, ANXA2, ANXA2R, ANXA3, ANXA4, ANXA5,
ANXA6, ANXA7, ANXA9, AOAH, AOC1, AOC2, AOPEP, AOX1, AP1AR, AP1G1, AP1G2, AP1M1, AP1S1, AP1S2, AP2A1, AP2A2, AP2B1, AP2M1, AP3B1, AP3M2, AP4B1, AP4E1, AP4S1, AP5M1, AP5S1,
AP5Z1, APAF1, APBA1, APBA2, APBA3, APBB1, APBB2, APBB3, APC, APCDD1, APCS, APEH, APEX1, APH1A, API5, APIP, APLF, APLP1, APLP2, APMAP, APOA1, APOA4, APOBEC2, APOBEC3A, APOBEC3D,
APOBEC3H, APOBEC4, APOE, APOH, APOL1, APOL2, APOL4, APOL5, APOL6, APOLD1, APOO, APOOL, APP, APPL1, APPL2, APTX, AQP1, AQP4, AQP5, AQP7, AQP8, ARAP1, ARAP2, ARAP3, ARB2A,
ARCN1, AREG, ARF1, ARF6, ARFGAP1, ARFGAP2, ARFGAP3, ARFGEF1, ARFGEF2, ARFGEF3, ARFIP1, ARFIP2, ARFRP1, ARG1, ARG2, ARGLU1, ARHGAP1, ARHGAP10, ARHGAP11A, ARHGAP11B, ARHGAP12, ARHGAP15, ARHGAP17, ARHGAP18, ARHGAP19,
ARHGAP20, ARHGAP21, ARHGAP22, ARHGAP23, ARHGAP24, ARHGAP26, ARHGAP28, ARHGAP29, ARHGAP31, ARHGAP32, ARHGAP33, ARHGAP35, ARHGAP4, ARHGAP40, ARHGAP42, ARHGAP44, ARHGAP5, ARHGAP9, ARHGDIA, ARHGDIG, ARHGEF1, ARHGEF10L, ARHGEF11, ARHGEF12, ARHGEF15,
ARHGEF16, ARHGEF17, ARHGEF18, ARHGEF2, ARHGEF25, ARHGEF26, ARHGEF28, ARHGEF3, ARHGEF35, ARHGEF37, ARHGEF38, ARHGEF39, ARHGEF4, ARHGEF40, ARHGEF5, ARHGEF6, ARHGEF7, ARHGEF9, ARID1A, ARID1B, ARID3A, ARID3B, ARID4A, ARID5A, ARID5B,
ARIH1, ARK2C, ARK2N, ARL10, ARL11, ARL13A, ARL13B, ARL14, ARL14EP, ARL15, ARL16, ARL2, ARL2BP, ARL3, ARL4C, ARL5A, ARL5B, ARL6, ARL6IP1, ARL6IP4, ARL6IP5, ARL8A, ARL8B, ARLN, ARMC1,
ARMC10, ARMC2, ARMC3, ARMC5, ARMC6, ARMC7, ARMC8, ARMC9, ARMCX1, ARMCX3, ARMCX4, ARMCX5, ARMCX6, ARMH1, ARMH3, ARMH4, ARNT, ARNT2, ARPC2, ARPC3, ARPC5, ARPC5L, ARPIN, ARRB1, ARRDC1-AS1,
ARRDC4, ARRDC5, ARSA, ARSB, ARSD, ARSF, ARSG, ARSH, ARSJ, ARSK, ART1, ART4, ARVCF, AS3MT, ASAH1, ASAP1, ASAP2, ASB10, ASB11, ASB12, ASB15, ASB2, ASB3, ASB5, ASB6,
ASB7, ASB8, ASB9, ASCC1, ASCC2, ASCC3, ASCL3, ASCL4, ASGR1, ASGR2, ASH1L, ASH2L, ASIC2, ASIC3, ASIC4, ASIP, ASMTL, ASNSD1, ASPA, ASPDH, ASPH, ASPHD1, ASPM, ASPN, ASPRV1,
ASPSCR1, ASRGL1, ASS1, ASTE1, ASTL, ASTN2, ASXL3, ATAD2, ATAD2B, ATAD3A, ATAD3B, ATE1, ATF1, ATF2, ATF3, ATF4, ATF5, ATF7IP, ATF7IP2, ATG10, ATG12, ATG13, ATG14, ATG16L1, ATG16L2,
ATG2B, ATG3, ATG4A, ATG4B, ATG4C, ATG5, ATG7, ATG9A, ATIC, ATL1, ATL2, ATM, ATMIN, ATN1, ATOH7, ATOSA, ATOSB, ATP10A, ATP10D, ATP11A, ATP11AUN, ATP11B, ATP12A, ATP13A1, ATP13A2,
ATP13A3, ATP13A4, ATP13A5, ATP1A1, ATP1A3, ATP1A4, ATP1B1, ATP1B3, ATP1B4, ATP23, ATP2A2, ATP2A3, ATP2B1, ATP2B2, ATP2B4, ATP2C1, ATP2C2, ATP4B, ATP5F1A, ATP5F1B, ATP5F1C, ATP5F1D, ATP5IF1, ATP5MC2, ATP5ME,
ATP5MG, ATP5MJ, ATP5PB, ATP5PD, ATP5PF, ATP5PO, ATP6AP1, ATP6AP1L, ATP6AP2, ATP6V0A1, ATP6V0A2, ATP6V0B, ATP6V0D1, ATP6V0D2, ATP6V1A, ATP6V1B1, ATP6V1B2, ATP6V1C1, ATP6V1E1, ATP6V1F, ATP6V1G1, ATP6V1H, ATP7A, ATP7B, ATP8A1,
ATP8B1, ATP8B2, ATP8B3, ATP8B4, ATP9A, ATP9B, ATPAF1, ATPAF2, ATRIP, ATRX, ATXN1, ATXN10, ATXN2, ATXN2L, ATXN3, ATXN7, ATXN7L1, ATXN7L2, ATXN7L3, AUH, AUNIP, AUP1, AURKA, AURKAIP1, AURKB,
AURKC, AUTS2, AVEN, AVL9, AVPI1, AVPR1B, AXDND1, AXIN1, AXIN2, AXL, AZGP1, AZI2, AZIN1, AZIN2, B1AKH7, B2M, B3GALNT1, B3GALNT2, B3GALT2, B3GALT5, B3GAT2, B3GLCT, B3GNT1, B3GNT5, B3GNT9,
B4DH84, B4DNW2, B4DUG6, B4GALNT1, B4GALNT3, B4GALNT4, B4GALT1, B4GALT2, B4GALT3, B4GALT4, B4GALT6, B4GALT7, B5MC12, B8ZZR3, B8ZZS3, B8ZZY5, B9A007, B9D1, B9D2, BACE1, BACH1, BACH2, BAD, BAG1, BAG2,
BAG3, BAG4, BAG5, BAG6, BAHCC1, BAIAP2, BAIAP2L1, BAIAP2L2, BAIAP3, BAK1, BAMBI, BANF1, BANF2, BANK1, BAP1, BARD1, BARHL1, BARHL2, BASP1, BATF2, BAX, BAZ1A, BAZ1B, BAZ2A, BAZ2B,
BBC3, BBLN, BBOF1, BBOX1, BBS1, BBS10, BBS12, BBS2, BBS5, BBS7, BBS9, BBX, BCAM, BCAP29, BCAP31, BCAR1, BCAS1, BCAS3, BCAS4, BCAT1, BCAT2, BCDIN3D, BCHE, BCKDHA, BCKDHB,
BCKDK, BCL10, BCL11A, BCL2L1, BCL2L10, BCL2L11, BCL2L12, BCL2L15, BCL3, BCL6, BCL6B, BCL7A, BCL7B, BCL7C, BCL9, BCL9L, BCLAF1, BCLAF3, BCO1, BCO2, BCORL1, BCR, BCS1L, BDH1, BDH2,
BDKRB1, BDKRB2, BDNF, BEAN1, BECN1, BEGAIN, BEND3, BEND4, BEND5, BEND6, BEND7, BEST3, BET1, BET1L, BEX1, BEX2, BEX3, BFAR, BFSP1, BGN, BHLHA15, BHLHA9, BHLHE22, BHLHE23, BHLHE40,
BHMT, BHMT2, BICC1, BICD1, BICD2, BICDL1, BICDL2, BICRA, BICRAL, BID, BIK, BIN1, BIN2, BIN3, BIRC2, BIRC7, BIRC8, BKGD, BLACE, BLM, BLMH, BLNK, BLOC1S1, BLOC1S4, BLOC1S6,
BLTP1, BLTP2, BLTP3A, BLTP3B, BLVRA, BLVRB, BLZF1, BMAL1, BMAL2, BMERB1, BMI1, BMP1, BMP2K, BMP3, BMP4, BMP6, BMPER, BMPR1A, BMPR1B, BMPR2, BMS1, BMX, BNC2, BNIP3, BNIP3L,
BNIP5, BNIPL, BOC, BOD1, BOD1L1, BOLA1, BOLA2, BOLA3, BOLL, BORA, BORCS5, BORCS6, BORCS7, BPGM, BPHL, BPIFB1, BPIFB3, BPIFB6, BPIFC, BPNT1, BPNT2, BPTF, BRAF, BRAP, BRAT1,
BRCA1, BRCA2, BRD10, BRD3, BRD4, BRD7, BRD8, BRD9, BRDT, BRF2, BRINP2, BRIP1, BRIX1, BRME1, BRMS1, BROX, BRPF1, BRPF3, BRS3, BRWD1, BRWD3, BSCL2, BSDC1, BSND, BSPH1,
BSPRY, BST1, BSX, BTAF1, BTBD1, BTBD10, BTBD18, BTBD3, BTBD7, BTBD8, BTBD9, BTF3, BTF3L4, BTG1, BTG3, BTK, BTN1A1, BTN2A1, BTN3A1, BTN3A2, BTN3A3, BTNL9, BTRC, BUB1, BUB1B,
BUB3, BUD13, BUD23, BUD31, BYSL, BZW1, BZW2, C10orf120, C10orf55, C10orf62, C10orf67, C10orf71, C10orf88, C10orf90, C10orf95, C11orf24, C11ORF48, C11orf52, C11orf65, C11orf68, C11orf86, C11orf91, C12orf42, C12orf43, C12orf57,
C12orf60, C12orf76, C14orf119, C14orf132, C14orf180, C14orf39, C14orf93, C15orf32, C15orf40, C15orf62, C16orf46, C16orf54, C16orf78, C16orf86, C16orf89, C16orf96, C17orf100, C17orf58, C17orf75, C17orf78, C18orf32, C18orf54, C18orf63, C19orf12, C19orf18,
C19orf25, C19orf38, C19orf44, C19orf47, C19orf53, C19orf81, C1D, C1GALT1, C1GALT1C1, C1orf116, C1orf141, C1orf159, C1orf162, C1orf167, C1orf174, C1orf185, C1orf198, C1orf21, C1orf216, C1orf220, C1orf226, C1orf35, C1orf50, C1orf52, C1orf54,
C1orf56, C1orf87, C1orf94, C1QA, C1QB, C1QBP, C1QC, C1QL2, C1QTNF1, C1QTNF12, C1QTNF2, C1QTNF7, C1QTNF8, C1QTNF9, C1QTNF9B, C1R, C1RL, C1S, C20orf144, C20orf202, C21orf140, C21orf58, C21orf91, C22orf15, C22orf23,
C22orf42, C22orf46P, C2CD2, C2CD2L, C2CD3, C2CD4B, C2CD4C, C2CD5, C2orf42, C2orf66, C2orf68, C2orf69, C2orf80, C3, C3AR1, C3orf18, C3orf36, C3orf38, C3orf52, C3orf62, C3orf70, C3orf80, C4BPB, C4orf17, C4orf36,
C4orf46, C4orf50, C5, C5AR1, C5AR2, C5orf15, C5orf22, C5orf24, C5orf34, C5orf46, C5orf47, C5orf52, C5orf58, C5orf63, C6, C6orf118, C6orf120, C6orf132, C6orf136, C6orf163, C6orf52, C6orf58, C6orf62, C6orf89, C7,
C7orf25, C7orf57, C8G, C8orf33, C8orf34, C8orf44, C8orf48, C8orf58, C8orf74, C8orf76, C8orf82, C9, C9J9V8, C9JKK2, C9JYP6, C9orf152, C9orf153, C9orf163, C9orf40, C9orf43, C9orf72, C9orf78, CA1, CA11, CA12,
CA13, CA14, CA4, CA5B, CA7, CAAP1, CAB39, CAB39L, CABCOCO1, CABIN1, CABP1, CABP5, CABP7, CABYR, CACFD1, CACHD1, CACNA1B, CACNA1C, CACNA1D, CACNA1E, CACNA1G, CACNA1H, CACNA2D4, CACNB1, CACNB2,
CACNG1, CACNG5, CACTIN, CACYBP, CAD, CADM1, CADM2, CADM4, CAGE1, CALB1, CALB2, CALCOCO1, CALCOCO2, CALCR, CALCRL, CALD1, CALHM1, CALHM3, CALHM4, CALHM5, CALM1, CALML3, CALML4, CALML6, CALN1,
CALR, CALU, CAMK1, CAMK1D, CAMK1G, CAMK2A, CAMK2D, CAMK2G, CAMK4, CAMKK1, CAMKK2, CAMLG, CAMP, CAMSAP1, CAMSAP2, CAMSAP3, CAMTA1, CAND1, CAND2, CANT1, CANX, CAP1, CAP2, CAPG, CAPN1,
CAPN10, CAPN11, CAPN12, CAPN13, CAPN14, CAPN2, CAPN3, CAPN5, CAPN6, CAPN7, CAPN8, CAPN9, CAPNS1, CAPRIN1, CAPS, CAPS2, CAPSL, CAPZA1, CAPZA2, CAPZB, CARD10, CARD11, CARD14, CARD16, CARD19,
CARD6, CARD8, CARF, CARHSP1, CARINH, CARM1, CARMIL1, CARNMT1, CARNS1, CARS1, CARS2, CARTPT, CASC3, CASK, CASP1, CASP10, CASP16P, CASP2, CASP3, CASP4, CASP5, CASP6, CASP7, CASP8, CASP9,
CASQ1, CASQ2, CASS4, CAST, CASTOR2, CASTOR3P, CASZ1, CAT, CATIP, CATSPER2, CATSPER4, CATSPERB, CATSPERE, CATSPERG, CATSPERQ, CATSPERT, CATSPERZ, CAV1, CAV2, CAV3, CAVIN1, CAVIN2, CAVIN4, CBARP, CBFA2T2,
CBFB, CBL, CBLB, CBLC, CBLL1, CBLL2, CBR1, CBR3, CBR4, CBX1, CBX2, CBX3, CBX4, CBX5, CBX6, CBX7, CBX8, CC2D1A, CC2D1B, CC2D2A, CC2D2B, CCAR1, CCAR2, CCBE1, CCDC102A,
CCDC102B, CCDC106, CCDC110, CCDC112, CCDC116, CCDC117, CCDC12, CCDC120, CCDC121, CCDC122, CCDC124, CCDC125, CCDC126, CCDC127, CCDC13, CCDC134, CCDC136, CCDC137, CCDC138, CCDC14, CCDC140, CCDC141, CCDC142, CCDC144A, CCDC144NL,
CCDC146, CCDC148, CCDC149, CCDC15, CCDC150, CCDC152, CCDC154, CCDC157, CCDC158, CCDC159, CCDC160, CCDC163, CCDC167, CCDC17, CCDC170, CCDC171, CCDC172, CCDC174, CCDC175, CCDC178, CCDC18, CCDC180, CCDC181, CCDC182, CCDC184,
CCDC185, CCDC186, CCDC190, CCDC198, CCDC24, CCDC27, CCDC28A, CCDC28B, CCDC30, CCDC32, CCDC34, CCDC38, CCDC39, CCDC40, CCDC42, CCDC43, CCDC47, CCDC51, CCDC57, CCDC59, CCDC6, CCDC60, CCDC61, CCDC63, CCDC66,
CCDC68, CCDC69, CCDC7, CCDC71, CCDC73, CCDC77, CCDC78, CCDC8, CCDC81, CCDC82, CCDC83, CCDC85A, CCDC85B, CCDC85C, CCDC86, CCDC87, CCDC88B, CCDC88C, CCDC89, CCDC9, CCDC90B, CCDC91, CCDC92, CCDC93, CCDC97,
CCDC9B, CCIN, CCKAR, CCKBR, CCL14, CCL17, CCL2, CCL23, CCL4, CCM2, CCN1, CCN2, CCN4, CCNB1, CCNB2, CCNB3, CCNC, CCND1, CCNDBP1, CCNE1, CCNE2, CCNG1, CCNG2, CCNH, CCNI,
CCNI2, CCNJ, CCNJL, CCNL2, CCNP, CCNQ, CCNT1, CCNT2, CCNY, CCP110, CCR10, CCR2, CCR3, CCR4, CCR6, CCR9, CCRL2, CCS, CCSER1, CCSER2, CCT2, CCT3, CCT4, CCT5, CCT6A,
CCT6B, CCT7, CCT8, CCT8L2, CCZ1B, CD101, CD109, CD151, CD163L1, CD164, CD19, CD1A, CD1B, CD200, CD209, CD226, CD244, CD274, CD276, CD2AP, CD2BP2, CD300A, CD300E, CD300LD, CD300LF,
CD300LG, CD33, CD34, CD38, CD3D, CD3G, CD4, CD40, CD44, CD46, CD47, CD53, CD55, CD59, CD63, CD68, CD69, CD74, CD79A, CD79B, CD81, CD86, CD8B, CD9, CD99,
CD99L2, CDAN1, CDC123, CDC14A, CDC14B, CDC16, CDC20B, CDC23, CDC25A, CDC25B, CDC25C, CDC26, CDC27, CDC34, CDC37, CDC37L1, CDC42, CDC42BPG, CDC42EP3, CDC42EP4, CDC42SE1, CDC42SE2, CDC45, CDC50A, CDC5L,
CDC6, CDC7, CDC73, CDCA2, CDCA3, CDCA5, CDCA7, CDCA7L, CDCA8, CDCP1, CDCP2, CDH1, CDH11, CDH12, CDH17, CDH18, CDH2, CDH20, CDH23, CDH3, CDH4, CDH5, CDH6, CDH9, CDHR1,
CDHR2, CDHR3, CDHR4, CDIN1, CDIP1, CDK1, CDK11A, CDK12, CDK13, CDK14, CDK15, CDK16, CDK17, CDK18, CDK19, CDK20, CDK2AP1, CDK4, CDK5, CDK5RAP2, CDK5RAP3, CDK6, CDK7, CDK9, CDKL2,
CDKL3, CDKL4, CDKL5, CDKN1A, CDKN1B, CDKN1C, CDKN2A, CDKN2AIP, CDKN2B, CDKN2C, CDKN2D, CDKN3, CDNF, CDO1, CDON, CDPF1, CDR2, CDR2L, CDRT4, CDS1, CDS2, CDT1, CDV3, CDX4, CDYL,
CDYL2, CEACAM16, CEACAM18, CEACAM19, CEACAM21, CEACAM4, CEACAM5, CEACAM6, CEBPB, CEBPG, CEBPZ, CEBPZOS, CECR2, CELF1, CELF3, CELF6, CELSR2, CELSR3, CEMIP, CEMIP2, CEMP1, CENATAC, CEND1, CENPA, CENPBD1P,
CENPE, CENPF, CENPI, CENPL, CENPM, CENPP, CENPT, CENPU, CENPV, CEP104, CEP112, CEP120, CEP126, CEP128, CEP131, CEP15, CEP152, CEP162, CEP164, CEP170, CEP170B, CEP19, CEP192, CEP20, CEP290,
CEP295, CEP350, CEP44, CEP57, CEP57L1, CEP63, CEP68, CEP70, CEP72, CEP76, CEP78, CEP83, CEP85L, CEP97, CERK, CERKL, CERS2, CERS3, CERS4, CERS5, CERS6, CERT1, CES1, CES2, CES3,
CES4A, CES5A, CETN1, CETN2, CETN3, CFAP100, CFAP107, CFAP119, CFAP126, CFAP141, CFAP144, CFAP144P1, CFAP157, CFAP161, CFAP184, CFAP20, CFAP206, CFAP210, CFAP221, CFAP251, CFAP263, CFAP276, CFAP299, CFAP300, CFAP36,
CFAP410, CFAP418, CFAP45, CFAP46, CFAP47, CFAP52, CFAP53, CFAP54, CFAP57, CFAP58, CFAP61, CFAP68, CFAP69, CFAP70, CFAP73, CFAP74, CFAP77, CFAP90, CFAP92, CFAP95, CFAP96, CFAP97, CFAP97D1, CFB, CFDP1,
CFI, CFL1, CFLAR, CFTR, CGAS, CGB2, CGB7, CGB8, CGGBP1, CGN, CGNL1, CGREF1, CGRRF1, CHAC1, CHAD, CHADL, CHAF1A, CHAF1B, CHAMP1, CHCHD1, CHCHD2, CHCHD3, CHCHD5, CHCHD6, CHCHD7,
CHD1, CHD1L, CHD2, CHD3, CHD4, CHD5, CHD7, CHD9, CHDH, CHEK2, CHERP, CHGA, CHGB, CHI3L2, CHIA, CHIC1, CHIC2, CHID1, CHIT1, CHKA, CHL1, CHLSN, CHM, CHML, CHMP1A,
CHMP2B, CHMP4B, CHMP4C, CHMP5, CHMP6, CHN2, CHODL, CHORDC1, CHP1, CHP2, CHPF, CHPF2, CHPT1, CHRD, CHRDL1, CHRDL2, CHRM2, CHRM3, CHRNA1, CHRNA10, CHRNA3, CHRNA4, CHRNA5, CHRNA7, CHRNB1,
CHRNB3, CHST10, CHST11, CHST12, CHST15, CHST2, CHST3, CHST7, CHST8, CHST9, CHSY1, CHSY3, CHTF8, CHTOP, CHUK, CIAO1, CIAO2A, CIAO2B, CIAO3, CIAPIN1, CIART, CIB1, CIB2, CIB3, CIB4,
CIBAR1, CIBAR2, CIC, CIDEC, CIITA, CIMAP1B, CIMAP1D, CIMAP2, CIMAP3, CIMIP1, CIMIP2A, CIMIP2B, CIMIP5, CIMIP6, CIP2A, CIROZ, CIRSR, CISD1, CISD2, CISD3, CISH, CIT, CITED2, CIZ1, CKAP2,
CKAP2L, CKAP4, CKAP5, CKB, CKMT1B, CKS2, CLASP1, CLASRP, CLBA1, CLCA2, CLCA4, CLCC1, CLCF1, CLCN2, CLCN3, CLCN4, CLCN5, CLCN6, CLCN7, CLDN1, CLDN11, CLDN12, CLDN15, CLDN18, CLDN2,
CLDN3, CLDN4, CLDN5, CLDN6, CLDN7, CLDN8, CLDN9, CLDND1, CLDND2, CLEC10A, CLEC11A, CLEC12A, CLEC16A, CLEC17A, CLEC18A, CLEC18B, CLEC18C, CLEC1A, CLEC2B, CLEC2D, CLEC3A, CLEC3B, CLEC4C, CLEC4D, CLEC4E,
CLEC4F, CLEC4M, CLGN, CLHC1, CLIC3, CLIC6, CLINT1, CLIP1, CLIP2, CLIP3, CLIP4, CLK2, CLK3, CLK4, CLMB, CLMN, CLMP, CLN5, CLN6, CLNK, CLNS1A, CLOCK, CLP1, CLPB, CLPP,
CLPSL2, CLPTM1L, CLPX, CLRN1, CLRN2, CLRN3, CLSTN1, CLSTN3, CLTA, CLTB, CLTC, CLU, CLUL1, CLVS1, CLXN, CLYBL, CMAS, CMBL, CMC1, CMC2, CMC4, CMKLR2, CMPK1, CMPK2, CMSS1,
CMTM1, CMTM4, CMTM6, CMTR1, CMTR2, CMYA5, CNBD1, CNBD2, CNDP2, CNGA2, CNIH1, CNIH4, CNKSR1, CNKSR2, CNKSR3, CNN3, CNNM1, CNNM3, CNNM4, CNOT1, CNOT10, CNOT3, CNOT4, CNOT6L, CNOT8,
CNP, CNPPD1, CNPY1, CNPY2, CNPY4, CNR1, CNR2, CNRIP1, CNST, CNTD1, CNTF, CNTFR, CNTLN, CNTN2, CNTN3, CNTN5, CNTN6, CNTNAP1, CNTNAP3, CNTNAP3B, CNTNAP4, CNTRL, CNTROB, COA1, COA3,
COA5, COA6, COA7, COASY, COBL, COBLL1, COCH, COG1, COG4, COG5, COG6, COG7, COG8, COIL, COL10A1, COL11A1, COL12A1, COL13A1, COL14A1, COL15A1, COL16A1, COL17A1, COL18A1, COL19A1, COL1A1,
COL1A2, COL20A1, COL21A1, COL22A1, COL23A1, COL24A1, COL28A1, COL3A1, COL4A3, COL5A3, COL6A2, COL6A6, COL8A1, COL8A2, COL9A3, COLCA1, COLEC10, COLEC11, COLGALT2, COMMD1, COMMD10, COMMD2, COMMD3, COMMD8, COMMD9,
COMT, COMTD1, COPA, COPB1, COPB2, COPE, COPG1, COPRS, COPS2, COPS3, COPS4, COPS5, COPS6, COPS7A, COPS7B, COPS9, COPZ1, COPZ2, COQ10B, COQ3, COQ4, COQ5, COQ6, COQ7, COQ8A,
COQ8B, COQ9, CORO1B, CORO1C, CORO2A, CORO2B, CORO6, CORO7-PAM16, COX10, COX11, COX14, COX15, COX17, COX18, COX4I1, COX4I2, COX5A, COX5B, COX6A1, COX6A1P2, COX6B1, COX6C, COX7C, COX8A, COXFA4L3,
CP, CPA3, CPA4, CPA5, CPAMD8, CPB2, CPD, CPE, CPEB1, CPEB4, CPED1, CPLANE1, CPN2, CPNE3, CPNE5, CPNE6, CPNE7, CPNE8, CPNE9, CPOX, CPPED1, CPQ, CPSF2, CPSF3, CPSF4,
CPSF4L, CPSF6, CPSF7, CPT1A, CPT1B, CPT2, CPXCR1, CPXM1, CPXM2, CR1, CR2, CRABP1, CRABP2, CRACD, CRACDL, CRACR2A, CRACR2B, CRADD, CRAMP1, CRAT, CRB3, CRBN, CRCP, CREB1, CREB3L1,
CREB3L2, CREB3L3, CREB3L4, CREBBP, CREBL2, CREBZF, CRELD1, CRELD2, CREM, CRH, CRHBP, CRHR2, CRIP1, CRIP2, CRIP3, CRIPT, CRISPLD1, CRISPLD2, CRK, CRKL, CRLF1, CRLF3, CRMP1, CROCC, CROT,
CRP, CRPPA, CRTAC1, CRTAM, CRTAP, CRTC1, CRTC2, CRTC3, CRX, CRY1, CRY2, CRYAB, CRYBA2, CRYBB3, CRYBG1, CRYBG2, CRYBG3, CRYGN, CRYL1, CRYM, CRYZ, CRYZL1, CS, CSAD, CSDC2,
CSDE1, CSE1L, CSF1R, CSF2RB, CSF3, CSF3R, CSGALNACT2, CSK, CSKMT, CSMD2, CSMD3, CSNK1A1, CSNK1D, CSNK1E, CSNK1G1, CSNK1G2, CSNK1G3, CSNK2A1, CSPG4, CSRNP1, CSRNP2, CSRNP3, CSRP1, CSRP2, CST1

Gene set: Bronchus
